Gene set: PMC9669397-mmc4.xlsx-TSC Up DEGs-ensembl ID
Species: Homo sapiens
Database: Enrichr library Rummagene signatures
Study: PMC9669397
Set type: gene sets mined from supplementary tables of open-access papers
Resource: https://rummagene.com/

Labelled up (748):
A4GALT AAK1 ABCA12 ABCA4 ABCB9 ABCC2 ABCD1 ABCG2 ABHD11 ABHD14B ABLIM3 ACER2 ACKR2 ACOT4 ACOX1 ADAM15 ADAM8 ADAM9 ADAMTSL4 ADAMTSL5 ADAP2 ADGRE2 ADGRE5 ADGRF4 ADGRG1
ADK AFAP1L1 AGPAT3 AHNAK AKR1B1 ALDH3B1 ALDH3B2 ALDH4A1 ALOX5 ALOXE3 ALPG ALPI ALPP AMN AMOT ANGPT4 ANKRD2 ANKRD33 ANO9 ANPEP ANXA2 ANXA2P2 ANXA8 ANXA8L1 AOPEP
APOBR APOL1 APOL2 APOL6 AQP3 ARAP2 ARHGAP18 ARHGAP27 ARHGDIB ARID3A ARID5B ARL11 ARL6IP5 ASAP2 ASCL2 ATG9B ATP10D ATP2B4 ATP2C2 ATP6V0A4 ATP6V1B1 ATP6V1C2 ATP7B ATP8B1 AVPI1
B2M B3GNT3 B4GALT1 BAD BAIAP2 BARX2 BCAT2 BEAN1 BHLHA15 BHLHE40 BIN2 BIRC3 BLNK BMP7 BRI3 BST1 BTBD19 BTG1 C1QTNF6 CA12 CAB39L CAMK2N1 CAPN2 CAPN6 CASP4
CASP5 CASP7 CASQ2 CAST CBX4 CCBE1 CCIN CCL5 CCND3 CCNE1 CCR1 CCSER1 CD274 CD33 CD53 CD55 CDC42EP1 CDCP1 CDH5 CDK2 CDKN1A CDKN1C CDS1 CEACAM1 CEACAM21
CEACAM3 CEACAM4 CEACAM5 CEACAM6 CEACAM7 CEBPA CEBPB CEBPD CEP85 CERCAM CFAP45 CFD CGA CGB1 CGB2 CGB3 CGB5 CGB7 CGB8 CITED4 CLDN23 CLDN3 CLDN4 CLEC1A CLIC3
CLIP4 CLN3 CLU CMPK2 CMYA5 CNGB1 COBLL1 COMMD3 COMMD8 COMT CORO6 CPEB4 CPM CRACDL CRAT CRIM1 CRISPLD2 CRTC3 CRYBA2 CRYBG1 CRYBG2 CSF1R CSF2RA CSF2RB CSF3R
CSGALNACT1 CSTA CTDSPL CTSB CTSH CTSL CTSV CXCR6 CYB5R1 CYP11A1 CYP19A1 CYP1A1 CYP2C18 CYP8B1 CYRIA CYSTM1 CYTH3 DAB2 DAPP1 DEF6 DENND2D DEPP1 DGKD DHRS9 DHX32
DLX3 DLX4 DNAJC6 DOCK8 DOCK9 DPF3 DRAM1 DSC1 DSC3 DSG3 DUSP14 DUSP5 DUSP9 DYSF E2F2 ECHDC2 ECM1 EDEM1 EFHD1 EFNA1 EGFR EHBP1L1 ELF1 ELF3 ELF5
ELOVL1 ENDOD1 ENDOU ENG ENPEP EPAS1 EPN3 EPS8 EPS8L1 EPS8L2 ERVFRD-1 ESRRG ETHE1 EVA1B EXPH5 FAM110A FAM151B FAM81A FBRS FBXO4 FCRLB FDX1 FGF1 FLVCR2 FOLR1
FOSB FOSL1 FOXC1 FOXO4 FOXO6 FRK FRMD4B FRRS1 FSCN2 FURIN FXYD3 FXYD4 FYB1 GAB1 GAB2 GAB4 GABRE GALNT6 GAST GATA2 GATA3 GBA1 GBP1 GBP2 GBP3
GCM1 GCOM1 GDPD3 GIPC2 GJA5 GLDN GLIS3 GM2A GNE GPAT3 GPC1 GPR157 GPRC5A GRAMD1C GRAMD2A GRAMD2B GREB1L GRHL1 GRHL3 GSTK1 GYS1 HACD4 HAVCR1 HEG1 HES2
HEXB HIC2 HID1 HIP1R HOPX HOXB4 HPCAL1 HRH1 HSBP1L1 HSD17B1 HSD3B1 HSD3B2 HSH2D HSPB8 HTRA4 HYAL4 IDH2 IER5L IFI35 IFIH1 IGF2 IGFL2 IGFL3 IGFL4 IL10RB
IL17D IL18 IL1R1 IL1RAP IL20RB IL27 IMPDH1 INF2 INHA INPP4B IQANK1 IRF1 IRF6 IRX4 ISG15 ISM2 ITGA2 ITGA3 ITGB4 ITIH5 ITPRID2 ITPRIPL2 JCAD JPH2 JUP
KANK4 KAT2B KCNK1 KCNN4 KIAA1217 KISS1 KLF5 KLHL29 KLHL30 KREMEN1 KRT14 KRT15 KRT17 KRT18 KRT19 KRT23 KRT7 KRT71 KRT8 KRT80 KYNU LAMB3 LAMC1 LAMC2 LAMP2
LCP1 LEP LGALS3 LGALS8 LGALS9 LGALS9B LGALS9C LHB LIMA1 LIPG LIPH LMNA LRCH1 LRG1 LRRC1 LTBP3 LTBR LY6D LY6E LY6G6C LYPD3 LYPD5 M1AP MAFF MAFK
MAGEB16 MAN2B2 MAP3K8 MAP7D2 MATCAP2 MBNL3 MFAP5 MFSD1 MFSD12 MGAT4A MGLL MICAL2 MICALL1 MICALL2 MISP MISP3 MLLT1 MMP14 MMP19 MMP20 MNMIP1 MOB3A MOB3B MORC4 MPP7
MR1 MRGPRX2 MRGPRX3 MSLN MSX2 MTMR11 MTUS1 MUC15 MVP MXD1 MXRA8 MYO16 MYO1D MYO5B MYO7A MYOF MYZAP NAAA NABP1 NANOS1 NCEH1 NCF4 NCOA3 NCOA7 NECTIN4
NEDD9 NEK6 NENF NEURL1 NEURL3 NFATC2 NFKB1 NIBAN2 NIM1K NPAS2 NR1H3 NR2F2 NR4A1 NUPR1 NXNL2 ODAPH OLFML1 OLR1 OPHN1 OPN3 OSGIN1 OSMR OVGP1 OVOL1 P2RX4
P2RY2 P2RY6 PALLD PAQR7 PCSK6 PDCD1LG2 PDE8A PERM1 PFKFB4 PFKP PGC PGF PHC2 PHLDA2 PHLDB3 PHOSPHO1 PIGH PIK3C2B PIK3C2G PIP5K1B PIWIL4 PKP3 PLA2G2F PLA2G4F PLAGL1
PLBD1 PLCD3 PLEK2 PLEKHA6 PLEKHA7 PLEKHF1 PLEKHN1 PLK3 PLP2 PMM1 POF1B POLH POLR2M PPARD PPARG PPP1R13L PPP1R9B PRKCH PROM2 PRR5 PRR9 PRRG4 PRSS12 PRSS22 PSCA
PSD4 PSG1 PSG3 PSG4 PSG6 PSG7 PSG8 PSG9 PSMB10 PSTPIP2 PTGES PTK2B PTN PTPN18 PTPN3 PTPRE PWWP2B PXDC1 RAB11FIP4 RAB11FIP5 RAB25 RAB36 RAB7B RARRES1 RASGRF1
RBBP8NL RDH13 REEP1 RELL1 RFK RGS10 RGS20 RHOBTB2 RHOC RHOD RHOU RIN3 RIPK4 RSAD2 RUNX1 S100A11 S100A16 S100A9 S1PR2 SACK1A SACK1B SCARA3 SCUBE3 SELPLG SEMA7A
SERINC2 SFN SGK1 SGPP1 SH2D4A SH3BP5 SH3GLB2 SH3TC1 SH3TC2 SHISA4 SHTN1 SIGLEC6 SIL1 SLC10A3 SLC12A3 SLC16A3 SLC16A4 SLC19A3 SLC1A3 SLC1A4 SLC20A2 SLC22A5 SLC27A6 SLC30A2 SLC35F6
SLC38A3 SLC40A1 SLC41A2 SLC44A2 SLC44A3 SLC46A1 SLC52A1 SLC52A2 SLC7A2 SLC7A4 SLC9A1 SLC9A2 SMAGP SMARCA2 SMIM1 SMIM5 SMPDL3A SNX2 SOAT1 SOX7 SP100 SP140 SP140L SP6 SPACA9
SPHK1 SPTBN5 SPTLC3 ST14 ST3GAL4 ST3GAL6 ST6GALNAC2 STARD10 STARD13 STK10 SUN2 SUN3 SUSD1 SYBU SYNJ1 SYNPO SYT16 SYT7 SYT8 SYTL1 SYTL3 SYTL4 TACC1 TACC2 TACSTD2
TANC2 TAP1 TBC1D10A TBL1X TBL1Y TBX2 TBX3 TCAF2 TCAF2C TCEA3 TCIRG1 TEAD3 TENT5A TET2 TEX35 TFAP2A TFAP2C TFCP2L1 TFEB TGFBR3 TGM1 TGM2 THRB THSD7A TICAM1
TIFA TIMP3 TINAGL1 TINCR TJP3 TLR7 TMBIM1 TMC5 TMCC3 TMCO4 TMEM109 TMEM120A TMEM154 TMEM191B TMEM191C TMEM236 TMEM40 TMEM45B TMEM52B TMEM54 TMEM62 TMEM79 TMPRSS13 TNFAIP3 TNFRSF1B
TNNI2 TNNT3 TNS1 TP63 TPD52L1 TRADD TREM1 TREML2 TRIB3 TRIM29 TRIM34 TRIM38 TRIML1 TSKS TSPAN1 TSPAN15 TTC7A TTC7B TUFT1 TYMP UBE2J1 UBXN11 UNC13D UPK2 USP3
VAV3 VAX2 VGLL1 VPS37B VSIR VSTM5 VWA1 WDR64 WNT10A WNT11 WNT6 WNT7A WNT7B WNT9A XCR1 XYLB ZBTB7C ZFHX3 ZNF385A ZNF436 ZNF703 ZNF704 ZNF750
